Organism: Homo sapiens
Source: DSigDB
Evidence: text mining of abstracts

Genes named with it (8):
- ABCA1 (ATP binding cassette subfamily A member 1): PMID 24463458, 24265153, 24875464, 25018652, 23020132, 24720932
- PTEN (phosphatase and tensin homolog): PMID 23833299, 23031422, 24735930, 24504448, 23102194
- ZHX2 (zinc fingers and homeoboxes 2): PMID 24265153, 23276366, 24520098, 23977666, 24422853, 24121489
- CDT1 (chromatin licensing and DNA replication factor 1): PMID 24875464, 24875464, 23249624, 23249624, 23249624
- EPHB2 (EPH receptor B2): PMID 24764582, 23317446, 23432625, 24192036, 23288408, 24456413
- IL2 (interleukin 2): PMID 24577748, 23788912, 23977666, 23369684, 24077405
- NRAS (NRAS proto-oncogene, GTPase): PMID 23432625, 24325952, 24422853, 24121489, 24880943, 23420410
- COG3 (component of oligomeric golgi complex 3): PMID 23846776, 23537694, 24756796, 23294221, 24484235, 23714558

Compound: Dabrafenib
